# positive regulation of myoblast fusion (GO:1901741)

Organism: Mus musculus
Source: miEAA, GO Annotations indirect mature

microRNAs (41):
- mmu-miR-106b-5p
- mmu-miR-10a-5p
- mmu-miR-10b-5p
- mmu-miR-124-3p
- mmu-miR-140-5p
- mmu-miR-141-3p
- mmu-miR-149-5p
- mmu-miR-151-5p
- mmu-miR-15a-5p
- mmu-miR-17-5p
- mmu-miR-182-5p
- mmu-miR-1943-5p
- mmu-miR-200b-3p
- mmu-miR-200c-3p
- mmu-miR-20a-5p
- mmu-miR-210-3p
- mmu-miR-27b-3p
- mmu-miR-290a-5p
- mmu-miR-292a-5p
- mmu-miR-297a-5p
- mmu-miR-298-5p
- mmu-miR-3079-5p
- mmu-miR-324-3p
- mmu-miR-329-3p
- mmu-miR-339-5p
- mmu-miR-340-5p
- mmu-miR-34b-5p
- mmu-miR-362-3p
- mmu-miR-466f-3p
- mmu-miR-466i-3p
- mmu-miR-466m-3p
- mmu-miR-466o-3p
- mmu-miR-466q
- mmu-miR-467f
- mmu-miR-511-5p
- mmu-miR-532-5p
- mmu-miR-669f-3p
- mmu-miR-692
- mmu-miR-706
- mmu-miR-709
- mmu-miR-9-5p
